Bicuspid pulmonary valve
Homo sapiens, Human Phenotype Ontology gene annotations

The presence of a bicuspid pulmonary valve.

Identifier: HP:0005182
Parent terms: is a Abnormal pulmonary valve cusp morphology

Genes with this phenotype in their diseases (1):
- B3GLCT (beta 3-glucosyltransferase): Peters plus syndrome (ORPHA:709, very rare)

Genes in whose patients this phenotype was looked for and not seen (2):
- TGFBR1 (transforming growth factor beta receptor 1): Loeys-Dietz syndrome 1 (OMIM:609192, 0/7)
- TGFBR2 (transforming growth factor beta receptor 2): Loeys-Dietz syndrome 2 (OMIM:610168, 0/1)
